Ependymoma
Homo sapiens, miEAA, MNDR precursor

microRNAs (548):
hsa-let-7a-1, hsa-let-7a-2, hsa-let-7a-3, hsa-let-7b, hsa-let-7c, hsa-let-7d, hsa-let-7e, hsa-let-7f-1, hsa-let-7f-2, hsa-let-7g, hsa-let-7i, hsa-mir-1-1, hsa-mir-1-2, hsa-mir-100, hsa-mir-101-1, hsa-mir-101-2, hsa-mir-103a-1, hsa-mir-103a-2, hsa-mir-103b-1, hsa-mir-103b-2, hsa-mir-105-1, hsa-mir-105-2, hsa-mir-106a, hsa-mir-106b, hsa-mir-10a,
hsa-mir-10b, hsa-mir-1179, hsa-mir-1180, hsa-mir-1181, hsa-mir-1183, hsa-mir-1184-1, hsa-mir-1202, hsa-mir-1207, hsa-mir-122, hsa-mir-1224, hsa-mir-1227, hsa-mir-1228, hsa-mir-1229, hsa-mir-1231, hsa-mir-1233-1, hsa-mir-1233-2, hsa-mir-1234, hsa-mir-1236, hsa-mir-124-1, hsa-mir-124-2, hsa-mir-124-3, hsa-mir-1245a, hsa-mir-1245b, hsa-mir-1246, hsa-mir-1247,
hsa-mir-1249, hsa-mir-1256, hsa-mir-1258, hsa-mir-125a, hsa-mir-125b-1, hsa-mir-125b-2, hsa-mir-126, hsa-mir-1260a, hsa-mir-1266, hsa-mir-127, hsa-mir-1271, hsa-mir-1273c, hsa-mir-1275, hsa-mir-128-1, hsa-mir-128-2, hsa-mir-1285-1, hsa-mir-1285-2, hsa-mir-1286, hsa-mir-1287, hsa-mir-129-1, hsa-mir-129-2, hsa-mir-1290, hsa-mir-1293, hsa-mir-1296, hsa-mir-1297,
hsa-mir-1299, hsa-mir-1301, hsa-mir-1302-1, hsa-mir-1302-2, hsa-mir-1302-3, hsa-mir-1302-4, hsa-mir-1302-5, hsa-mir-1302-6, hsa-mir-1302-7, hsa-mir-1302-8, hsa-mir-1303, hsa-mir-1305, hsa-mir-1307, hsa-mir-130a, hsa-mir-130b, hsa-mir-132, hsa-mir-1322, hsa-mir-1323, hsa-mir-133a-1, hsa-mir-133a-2, hsa-mir-134, hsa-mir-135a-1, hsa-mir-135a-2, hsa-mir-135b, hsa-mir-136,
hsa-mir-138-1, hsa-mir-138-2, hsa-mir-139, hsa-mir-140, hsa-mir-141, hsa-mir-142, hsa-mir-143, hsa-mir-144, hsa-mir-145, hsa-mir-1469, hsa-mir-146a, hsa-mir-146b, hsa-mir-1471, hsa-mir-147a, hsa-mir-147b, hsa-mir-148a, hsa-mir-148b, hsa-mir-149, hsa-mir-150, hsa-mir-151a, hsa-mir-151b, hsa-mir-152, hsa-mir-153-1, hsa-mir-153-2, hsa-mir-154,
hsa-mir-155, hsa-mir-15a, hsa-mir-15b, hsa-mir-16-1, hsa-mir-16-2, hsa-mir-17, hsa-mir-181a-1, hsa-mir-181a-2, hsa-mir-181b-1, hsa-mir-181b-2, hsa-mir-181c, hsa-mir-181d, hsa-mir-182, hsa-mir-1827, hsa-mir-183, hsa-mir-185, hsa-mir-186, hsa-mir-187, hsa-mir-188, hsa-mir-18a, hsa-mir-18b, hsa-mir-1909, hsa-mir-190a, hsa-mir-190b, hsa-mir-191,
hsa-mir-1915, hsa-mir-192, hsa-mir-193a, hsa-mir-193b, hsa-mir-194-1, hsa-mir-194-2, hsa-mir-195, hsa-mir-196a-1, hsa-mir-196a-2, hsa-mir-196b, hsa-mir-197, hsa-mir-1972-1, hsa-mir-198, hsa-mir-199a-1, hsa-mir-199a-2, hsa-mir-199b, hsa-mir-19a, hsa-mir-19b-1, hsa-mir-19b-2, hsa-mir-200a, hsa-mir-200b, hsa-mir-200c, hsa-mir-202, hsa-mir-203a, hsa-mir-204,
hsa-mir-205, hsa-mir-206, hsa-mir-208a, hsa-mir-208b, hsa-mir-20a, hsa-mir-20b, hsa-mir-21, hsa-mir-210, hsa-mir-211, hsa-mir-2110, hsa-mir-212, hsa-mir-214, hsa-mir-215, hsa-mir-216a, hsa-mir-216b, hsa-mir-217, hsa-mir-218-1, hsa-mir-218-2, hsa-mir-22, hsa-mir-221, hsa-mir-222, hsa-mir-223, hsa-mir-224, hsa-mir-2355, hsa-mir-23a,
hsa-mir-23b, hsa-mir-24-1, hsa-mir-24-2, hsa-mir-25, hsa-mir-26a-1, hsa-mir-26a-2, hsa-mir-26b, hsa-mir-27a, hsa-mir-27b, hsa-mir-28, hsa-mir-2861, hsa-mir-296, hsa-mir-297, hsa-mir-298, hsa-mir-299, hsa-mir-29a, hsa-mir-29b-1, hsa-mir-29b-2, hsa-mir-29c, hsa-mir-300, hsa-mir-301a, hsa-mir-301b, hsa-mir-302a, hsa-mir-302b, hsa-mir-302c,
hsa-mir-302d, hsa-mir-302e, hsa-mir-302f, hsa-mir-30a, hsa-mir-30b, hsa-mir-30c-1, hsa-mir-30c-2, hsa-mir-30d, hsa-mir-30e, hsa-mir-31, hsa-mir-3130-1, hsa-mir-3130-2, hsa-mir-3148, hsa-mir-3151, hsa-mir-3163, hsa-mir-3179-1, hsa-mir-3179-2, hsa-mir-3179-3, hsa-mir-3186, hsa-mir-3196, hsa-mir-32, hsa-mir-320b-1, hsa-mir-320b-2, hsa-mir-320c-1, hsa-mir-320c-2,
hsa-mir-320d-1, hsa-mir-320d-2, hsa-mir-320e, hsa-mir-323a, hsa-mir-323b, hsa-mir-324, hsa-mir-325, hsa-mir-328, hsa-mir-329-1, hsa-mir-329-2, hsa-mir-330, hsa-mir-331, hsa-mir-335, hsa-mir-337, hsa-mir-338, hsa-mir-339, hsa-mir-33a, hsa-mir-33b, hsa-mir-340, hsa-mir-342, hsa-mir-345, hsa-mir-346, hsa-mir-34a, hsa-mir-34b, hsa-mir-34c,
hsa-mir-361, hsa-mir-3613, hsa-mir-3616, hsa-mir-362, hsa-mir-3622a, hsa-mir-363, hsa-mir-365a, hsa-mir-365b, hsa-mir-367, hsa-mir-3675, hsa-mir-369, hsa-mir-370, hsa-mir-371a, hsa-mir-372, hsa-mir-373, hsa-mir-374a, hsa-mir-374b, hsa-mir-375, hsa-mir-376a-1, hsa-mir-376a-2, hsa-mir-376b, hsa-mir-376c, hsa-mir-377, hsa-mir-378a, hsa-mir-378b,
hsa-mir-378c, hsa-mir-378d-1, hsa-mir-378d-2, hsa-mir-378e, hsa-mir-378f, hsa-mir-378g, hsa-mir-378h, hsa-mir-378i, hsa-mir-379, hsa-mir-381, hsa-mir-382, hsa-mir-383, hsa-mir-384, hsa-mir-3925, hsa-mir-3940, hsa-mir-409, hsa-mir-410, hsa-mir-411, hsa-mir-421, hsa-mir-422a, hsa-mir-423, hsa-mir-424, hsa-mir-425, hsa-mir-4257, hsa-mir-429,
hsa-mir-431, hsa-mir-432, hsa-mir-433, hsa-mir-448, hsa-mir-449a, hsa-mir-449b, hsa-mir-449c, hsa-mir-450a-1, hsa-mir-450a-2, hsa-mir-450b, hsa-mir-451a, hsa-mir-451b, hsa-mir-452, hsa-mir-454, hsa-mir-455, hsa-mir-483, hsa-mir-484, hsa-mir-485, hsa-mir-486-1, hsa-mir-487a, hsa-mir-487b, hsa-mir-488, hsa-mir-489, hsa-mir-490, hsa-mir-491,
hsa-mir-492, hsa-mir-493, hsa-mir-494, hsa-mir-495, hsa-mir-497, hsa-mir-498, hsa-mir-499a, hsa-mir-499b, hsa-mir-500a, hsa-mir-500b, hsa-mir-501, hsa-mir-502, hsa-mir-503, hsa-mir-504, hsa-mir-505, hsa-mir-506, hsa-mir-507, hsa-mir-508, hsa-mir-509-1, hsa-mir-509-2, hsa-mir-509-3, hsa-mir-510, hsa-mir-511, hsa-mir-512-1, hsa-mir-512-2,
hsa-mir-513a-1, hsa-mir-513a-2, hsa-mir-513b, hsa-mir-513c, hsa-mir-514a-1, hsa-mir-514a-2, hsa-mir-514a-3, hsa-mir-515-1, hsa-mir-515-2, hsa-mir-516a-1, hsa-mir-516a-2, hsa-mir-516b-1, hsa-mir-516b-2, hsa-mir-517a, hsa-mir-517c, hsa-mir-518a-1, hsa-mir-518a-2, hsa-mir-518c, hsa-mir-518d, hsa-mir-518e, hsa-mir-518f, hsa-mir-519a-1, hsa-mir-519a-2, hsa-mir-519b, hsa-mir-519c,
hsa-mir-519d, hsa-mir-519e, hsa-mir-520a, hsa-mir-520b, hsa-mir-520c, hsa-mir-520d, hsa-mir-520e, hsa-mir-520f, hsa-mir-520g, hsa-mir-520h, hsa-mir-521-1, hsa-mir-521-2, hsa-mir-522, hsa-mir-523, hsa-mir-524, hsa-mir-525, hsa-mir-526a-1, hsa-mir-526a-2, hsa-mir-526b, hsa-mir-527, hsa-mir-532, hsa-mir-539, hsa-mir-542, hsa-mir-544a, hsa-mir-544b,
hsa-mir-545, hsa-mir-548a-1, hsa-mir-548a-2, hsa-mir-548a-3, hsa-mir-548b, hsa-mir-548c, hsa-mir-548d-1, hsa-mir-548d-2, hsa-mir-550a-1, hsa-mir-550a-2, hsa-mir-550a-3, hsa-mir-550b-1, hsa-mir-550b-2, hsa-mir-551a, hsa-mir-551b, hsa-mir-552, hsa-mir-561, hsa-mir-564, hsa-mir-567, hsa-mir-569, hsa-mir-570, hsa-mir-571, hsa-mir-572, hsa-mir-574, hsa-mir-575,
hsa-mir-577, hsa-mir-582, hsa-mir-583, hsa-mir-584, hsa-mir-589, hsa-mir-590, hsa-mir-592, hsa-mir-593, hsa-mir-595, hsa-mir-596, hsa-mir-598, hsa-mir-599, hsa-mir-600, hsa-mir-602, hsa-mir-603, hsa-mir-605, hsa-mir-608, hsa-mir-611, hsa-mir-612, hsa-mir-614, hsa-mir-615, hsa-mir-616, hsa-mir-619, hsa-mir-621, hsa-mir-622,
hsa-mir-624, hsa-mir-625, hsa-mir-627, hsa-mir-628, hsa-mir-629, hsa-mir-630, hsa-mir-632, hsa-mir-633, hsa-mir-635, hsa-mir-636, hsa-mir-637, hsa-mir-638, hsa-mir-640, hsa-mir-641, hsa-mir-642a, hsa-mir-642b, hsa-mir-646, hsa-mir-647, hsa-mir-648, hsa-mir-650, hsa-mir-652, hsa-mir-654, hsa-mir-655, hsa-mir-657, hsa-mir-658,
hsa-mir-659, hsa-mir-660, hsa-mir-661, hsa-mir-662, hsa-mir-663a, hsa-mir-663b, hsa-mir-664a, hsa-mir-668, hsa-mir-671, hsa-mir-675, hsa-mir-7-1, hsa-mir-7-2, hsa-mir-7-3, hsa-mir-708, hsa-mir-711, hsa-mir-718, hsa-mir-744, hsa-mir-758, hsa-mir-760, hsa-mir-765, hsa-mir-766, hsa-mir-767, hsa-mir-769, hsa-mir-873, hsa-mir-874,
hsa-mir-885, hsa-mir-9-1, hsa-mir-9-2, hsa-mir-9-3, hsa-mir-922, hsa-mir-92a-1, hsa-mir-92a-2, hsa-mir-92b, hsa-mir-93, hsa-mir-933, hsa-mir-935, hsa-mir-937, hsa-mir-938, hsa-mir-941-1, hsa-mir-941-3, hsa-mir-941-4, hsa-mir-942, hsa-mir-944, hsa-mir-95, hsa-mir-96, hsa-mir-98, hsa-mir-99a, hsa-mir-99b
